Organism: Homo sapiens
Source: Harmonizome dataset COMPARTMENTS Curated Protein Localization Evidence Scores 2025
Set type: cellular component
Association: protein-cellular component associations by integrating evidence from manual literature curation
Measurement: association by literature curation

Genes (79):
DES, POPDC1, DYSF, MINDY4, ALOX12, SNTG2, PLEC, PDE9A, AHNAK, AHNAK2, PGM5, CACNG7, ITGB1, CACNG6, CCDC78, POPDC2, CACNG4, FXYD1, SCN5A, TRIM72, CACNG1, CACNB2, CACNB3, CACNA1C, VCL,
CACNA1D, KCNJ2, RTN2, CACNG8, STBD1, CACNA1S, DMD, MLIP, SLC2A5, KCNJ12, ATP2B4, SLC8A3, SRI, CAPN3, SMPD4, CIB1, NANOS1, DTNBP1, FLNC, CACNA2D1, SLC30A1, SLC2A1, SLC2A4, AKAP6, RYR1,
RYR3, SYNC, NOS1AP, ATP1B1, ANXA6, ANXA5, SLC8A2, SLC8A1, KCNJ11, ANXA8L1, CAV3, BIN1, SYNM, SNTA1, SCN1B, POPDC3, SSPN, CACNB1, GPR75-ASB3, ATP1A2, ATP1A4, RYR2, ANK3, ANK2, SGCZ,
SGCB, SGCD, SGCG, DAG1

Set: Sarcolemma
The outer membrane of a muscle cell, consisting of the plasma membrane, a covering basement membrane (about 100 nm thick and sometimes common to more than one fiber), and the associated loose network of collagen fibers. (Gene Ontology, GO_0042383)
Link: http://amigo.geneontology.org/amigo/term/GO:0042383
